Organism: Homo sapiens
Source: Enrichr library Rummagene signatures
Set type: gene sets mined from supplementary tables of open-access papers
Resource: https://rummagene.com/

Labelled up (142):
ADAMTS2, ADGRB3, ADGRL3, ADGRV1, AFF2, AFF3, AK5, AMPH, ANKMY2, ANO3, ARHGAP32, ARHGEF25, ATRNL1, BAIAP2, BNIP3L, BTBD9, CADPS, CAMK2D, CBLN2, CDC42BPA, CDH10, CDH18, CEMIP2, CEP126, CHL1,
CHN1, CLU, CLVS2, CNGB1, CNKSR2, CNTN1, DGKB, DGKG, DKK3, DNAJB2, DNER, DOCK4, DPYD, ELK1, EPHA7, EXOC2, FAIM2, FER, FGF14, FKBP8, GABRB1, GALNT16, GDI1, GNAS, GPC5,
GPM6A, GRIA4, GRID2, GRK3, GRM1, GUCY1B1, H1-10, HNRNPLL, HPRT1, HSPA1B, HSPB1, INO80D, INPP4B, ITPR2, JUND, KCND2, KCNH7, KCNT2, KIF13A, KLRD1, LAMA2, LMO3, LY6H, MAGI2, MAML2,
MAPK8IP2, MBNL1, MCTP1, MKLN1, MOXD1, MT-ND5, NCDN, NCOA1, OSBPL1A, PDGFC, PDS5B, PDZRN4, PEA15, PELI2, PHACTR2, PKP4, PLEKHA5, PLXDC2, PPP4R4, PRKAR2B, PRKCG, PRKG1, PRNP, PRRT1, PTBP2,
PTPN13, PTPRK, QKI, RALYL, RAPGEF2, RASD1, RFX3, ROBO1, ROBO2, RPS6KC1, SATB2, SEMA3A, SEMA3C, SEMA6A, SESN1, SFMBT2, SLC26A3, SNTG1, SNX31, SORCS1, SORT1, SPOCK3, STIP1, STXBP5, SYN3,
SYNPR, SYT1, TCF12, TCF4, TFDP2, TIAM2, TJP1, TLE4, TMEM232, TNKS, TRHDE, TRPC6, UBE2E2, USP47, VSTM2A, XRN1, ZNF516

Gene set: PMC9710780-pone.0278155.s001.xlsx-Up-reg DEG-L23
Study: PMC9710780
